GO term: interleukin-1 receptor binding
Species: Gallus gallus
Database: Gene Ontology annotations
Description: Binding to an interleukin-1 receptor.
Identifier: GO:0005149
Parent terms: is a cytokine receptor binding; is a growth factor receptor binding
Aspect: molecular function
Evidence codes: IEA electronic annotation

Genes annotated directly (2):
- IRAK4 (interleukin 1 receptor associated kinase 4): enables, IEA
- IL1B (interleukin 1, beta): enables, IEA
